microRNA set: C-C motif chemokine 19 receptor activity (GO:0038117)
Species: Homo sapiens
Database: miEAA, GO Annotations indirect mature

microRNAs (4):
hsa-let-7a-5p hsa-miR-199a-5p hsa-miR-21-5p hsa-miR-335-5p
